Organism: Mus musculus
Source: TFLink, small- and large-scale evidence (part 2 of 3)

Targets, continued:
Bicc1, Pkd1l2, Man2b2, Dpp10, Bub1b, Ckm, Scube2, Fh1, Srcin1, Macf1, Col6a2, Cobl, Marchf3, Tgfbr3l, Bckdk, Iftap, Lrch4, Esrp1, Cdk1, Or52d1, Cypt3, Stfa3, Tmem185a, Frem3, Sec22c,
Ssbp3, Trpv3, Limd2, Ap2a2, Lrrc8b, Tyw5, Cyp2j7, Sirpa, Umad1, Tmem143, Kif7, Or9k2, Nfe2l2, Elk4, AI854703, Bahcc1, Dhx9, Kctd7, Dnajc5g, Cox8c, Cit, Slc25a48, Cntn4, Hes7, Tmem202,
Gm9961, Trabd, Pkhd1l1, Acmsd, Itln1, Sbf1, Uckl1, Abca3, Gm10447, Acr, Qrfprl, Gm12258, Kcna10, Cst5, Mybbp1a, Gle1, Taar5, Gkn1, Entpd1, Arl2bp, Gga3, B3galt1, Sirt1, Birc7, Slitrk2,
Serinc4, Arhgap12, Hsd3b6, Sult5a1, Ntmt2, Tmie, Tsen54, Mest, D330020A13Rik, Kcp, Nsmf, Noa1, Gm28374, Syn3, Spata22, Gmpr, Xlr3a, Wsb1, Defb22, Map2k6, Dhodh, Ankmy2, Arhgap28, Trpm8, Map6d1,
Plch1, Rcbtb2, Pax1, Opn1sw, Chst10, Gjb2, Slc9c1, Ric3, Pxdn, Dmrtb1, Casp14, Epb41l2, Lin28a, Snx21, Rbm15, Mlxip, Gal3st1, Gpr4, Pgpep1l, Hpf1, Wnk4, Ctla4, Pan3, Hykk, Ptgds,
Cdkl4, Aatk, Cyp4f39, Pex11a, Dhx34, Lemd1, Gab1, H2bc27, Il18r1, Snx15, Emp2, P3h1, Zglp1, Cmklr1, Rhbdd2, Mmel1, Mmp24, Bcl3, Rln3, Tfpi2, Oxgr1, Sybu, Gpr139, Map1b, Tas2r138,
Retreg2, Gm7324, Actr1b, Aff4, Lpl, Scamp3, Gm42669, Ube2g2, Myh14, Spp2, Gm2956, Krt27, Sgf29, Srl, Fmo2, Pramel23, Prss53, Cthrc1, Usp20, Rps6ka1, Ptprd, Lrrcc1, Ankrd34c, Akap6, Gjb4,
Nans, L3mbtl2, Serpinf1, Ttc39a, Gm20537, Rdh16, Ehbp1, Nhsl1, Cntn2, Igkj3, Nptx2, Golga2, 5730522E02Rik, Epha2, H1f7, Mgat4a, Col6a5, Utp3, Cdc26, Mtco2, Glis2, D7Ertd443e, Cfap263, Prune2, Ighv1-63,
Pdia6, Mapk6, P2ry13, Srd5a1, Pigk, P2rx7, E030030I06Rik, Clec1b, Gng13, Endou, Dmgdh, Gm42420, Eln, Adcy10, Lekr1, Krt6a, Fmr1nb, Pbp2, Mas1, Pank4, Med1, Kank4, Rprml, Hnf1a, Gm16968,
Npy5r, Nab2, Cilp, Ewsr1, Suds3, Lrtm1, Tcirg1, Fscn1, Kcnk16, Zfp990, Agps, Serpinb1a, Wnt7b, Bckdhb, Helt, Usp6nl, Gm20604, Ston2, Krcc1, Exosc10, Lipe, Gjc2, Morc2a, Hs6st2, Cep112,
Nt5dc1, Or2t29, Tmem233, Psg26, Cog1, Mrpl19, Des, Cdk14, Srgap3, Hrob, G6pc1, Tzmp1, Minar1, B4galnt2, Zfp101, Mtcl1, Atg4c, Pcdha11, Mdh1, Tubgcp3, Rcan1, Col1a2, Samd9l, Rhox2g, Ccr9,
Chka, Nxf2, St6galnac5, Crocc, Mpp4, Tbpl1, Pla2g4f, Atp6v0a1, Dpy19l3, Mef2d, Ifnl2, Cnmd, Zdhhc7, Lifr, Hgf, Lrp8, Dab2, Klk9, D130043K22Rik, Nrg4, Rnf170, Col11a2, Tecpr1, Ccdc160, Mapre3,
Ankrd66, Ncr1, Copg1, Inpp4a, Ppp2r5a, Man1a2, Hat1, Calm2, Psmc4, Nmbr, Sdc4, Ncoa7, Sh3glb2, Ccdc13, Cfap52, Acot1, Slc27a6, Rbfox3, Nsun5, Pmm1, Epha7, Lfng, Ripply1, Or2t45, Ezh1,
Krtap6-3, Sla, C1qtnf4, Ebf2, Lcn9, Zp1, Pik3cd, Akt2, Zmynd11, Eno1, Fam3d, Rnaseh2a, Casq1, Hoxa3, Dnajb13, Piezo1, Cfap46, Lmntd1, Pdlim5, Pheta2, Tmem88, Nr4a3, Lkaaear1, Ppil2, Gatm,
Gm21886, Sdk2, Hps1, Defa35, Tg, Cypt12, Actn4, Adgrl2, Slc25a29, Asb14, H2ac25, 1700003F12Rik, Sirt4, Kcnj3, Hsd17b7, Klk12, Vamp1, Kif5a, Fahd2a, Adam32, Cspg4, Fam149b, Slc12a8, Lpcat3, Pdik1l,
Mef2c, Psmc5, Mageh1, Obox6, Gsap, Rab3gap2, Ubr4, Casp2, L1td1, Repin1, Stk32c, Pnpla1, Traj48, Zfp575, Adgre1, Mdm2, Acvrl1, Klhl8, Pabpc4l, Agxt, Ceacam16, Slc6a15, Cplane1, Zfp407, Plekha1,
Sqle, Htr6, Top3b, Arhgap11a, Gid8, Sidt2, Alkbh6, Col7a1, Ecd, Krt33b, Hspa14, Cyb5r1, Fbxo36, Fam3b, Pdcl, Plcd4, Ephx4, Stpg4, Slc30a9, Dok7, Pop1, Polrmt, Gas7, Ftsj3, Emc6,
Dpf3, Oser1, Opn4, Dnal1, Epb41l4b, Pmpcb, Col8a1, Scrn1, Abca13, Crhbp, Npnt, Tubgcp4, Frmd7, Cdo1, Krtap19-5, Ftcd, Sap25, Stra6l, Septin8, Micall2, Grk6, Trav13-1, Celf3, Tmem238, Atic,
Vsnl1, Klk7, Eya2, Krtap10-31, C1qtnf2, Cd200r3, Pias3, Zfp780b, Fastkd2, Pdcl2, Grhl1, Tagln, Appl2, Tspan32, Maip1, Tmem131l, Mms19, Zim1, Dcun1d3, Phldb2, Areg, Mindy4, Ccdc28a, BC024978, Arhgap26,
Adam5, H2-Ob, Fbln2, Mindy1, Armc6, Trbj2-7, Nfia, Ksr1, Stim2, Stac, Zfp426, Otop2, Bnip3l, Mdga2, Enoph1, Crx, Acod1, Cck, Tcl1b2, Ndufs2, Nudt17, Dchs2, Gria2, Pde7a, Apol10b,
Plagl1, Brwd1, Gpr87, Mfsd6, Klc3, Tcerg1l, Clec10a, Fer1l6, Dusp26, Reg4, Ky, Aqp9, Psma5, Trim30d, Xrcc2, Ces2b, Ahcyl1, Bag4, Il1r2, Il9r, Lsm1, Ooep, Has1, Zfp11, Gng10,
Srpra, Ugcg, Treml6, Tcf23, Smg6, Prr3, Zfp239, Pla2g2c, Col4a2, Nlrp14, Serpinb6c, Ndufv1, Setd1a, Sdcbp, Aif1l, Ccdc137, Pmp22, Gtf2a2, Nmrk2, Egflam, Hspa12b, Vps16, Rcc2, Mrps5, Gm11168,
Cckar, Or51a10, Pramel1, Adgrd1, Alg8, Rassf6, Cxcl13, Ide, Krt83, Prkcsh, Lamb1, Msx1, Elk3, Gaa, H2ac7, Ctc1, Mpl, Sulf1, Gatad2a, Itgb5, Sinhcaf, Alox15, Inhca, Emp1, H2-DMa,
Akt3, Calr3, Pcdhgc3, Csnk1d, Fyttd1, Fam217b, Tfap2c, Igdcc3, Mettl25b, Parl, Ankrd17, Eif4e, Sec14l3, Myl3, Dclk2, Gm15446, H2ac4, Rngtt, Klhl18, Crygc, Nup35, Syt12, Prss42, Myrip, Cryab,
Cox18, Plp1, Arhgap40, Gm3029, Icam1, H2-D1, Lrrc74b, Dnajb2, Igsf8, Supv3l1, Rad54b, Ints11, Mybphl, Fam193a, Zfp932, Plch2, P4hb, Pvr, Trp53rkb, Nkain4, Mtrex, Zmiz2, Ggps1, Or8s2, D630045J12Rik,
Nup188, Cped1, Kif21b, Tent4b, 5730596B20Rik, Tmem168, Slc7a4, Pvalb, Coq2, Cutal, Timp3, Pfkfb4, Naa20, Pold3, Dok5, Trbj2-1, Vstm2b, Sppl2a, Ppp1r8, Hsd11b1, Akt1s1, Gm10300, Poc1b, Aldh1a2, Mcub,
Armc3, Ndufs7, Whrn, Tmem100, Gm8108, Prelp, Araf, Cfap70, Cacna1d, Slc4a1ap, Serpinb8, Ankrd23, Ikzf4, Mast1, Dysf, Dhx30, Cdh4, Sycp2, Rhot2, Pkdrej, Nin, Rack1, Gabrb2, Ttc32, Stox2,
Tmem38b, Selenbp2, Mogat2, Gpc2, Lypd6, Wfdc8, Nlrp5, Dnmt3b, 9230106D20Rik, Kcnh2, Stx11, Itga6, Pate2, Chd6, Jkamp, Vax1, Bcl11b, Smurf2, Vmn1r45, Gm26920, Epb41, 4930503B20Rik, Pacsin2, Rbm48, Omt2a,
Prpf19, Mau2, Rnf227, Rgs8, Gip, Thrap3, Ubn2, A630010A05Rik, Mapkap1, Rfc5, Lrrtm1, Tmem131, Muc20, Aqp3, Il36b, C3ar1, Atoh7, Cd274, Dot1l, Ehhadh, Gpc5, Dnah9, Nr1d1, Ivd, Ddx27,
Sorcs1, Plxnb1, Tph1, Bltp3a, H2ac22, Tex26, Frmd4a, Gnpat, Npc1, Tmigd3, Cep295, Wnt2, Serpini1, Hmbox1, Trhr, Ino80d, Or52h2, Rnf182, Anapc1, Asgr1, Upk3bl, Prss27, Erich6, Ttc23l, Pygm,
Ppp1r14bl, Cby3, Arnt2, Mapk15, Ptpn21, Dvl2, Tpm1, Pkp3, Grm5, Ren1, Trit1, Defb43, AI182371, Terb2, Dpp6, Xpnpep3, Mctp1, Samd5, Epc2, Ca6, Gm12689, BC034090, Wdr20, Sec14l1, Cerkl,
C130032M10Rik, Syngr2, Lnx1, Nab1, Ropn1, Cracd, Gfpt2, Rnf10, Stag3, Nr1h4, Ubqln4, Pla2g2e, Flna, P4htm, Ostm1, Ciapin1, Rab27a, Cfap97, Zfp106, Tpsab1, Mtbp, Scn7a, Serpinc1, Bglap3, Ghrh,
Tnrc18, Hcfc1, Ppp1r3e, Cep170, Sostdc1, Phkg2, Myh13, Lpo, Rtkn, Dync1h1, Fktn, Fcrl6, Tnks2, Trip12, Ptprt, Svs5, Dennd6b, Setd3, Unc119b, Srsf4, Ralgps2, Fut9, Upf3a, Nprl3, Htr5a,
Hspb2, Padi6, Slc26a5, Pbx1, Tbx15, Wasf2, Zic5, Tmem119, Or13c7c, Nfix, Ubxn10, Bptf, Bcar3, Fbxl21, Chd7, Akr1b8, Hspa1a, Ldc1, Cela2a, Tmeff2, Pde4d, Dact1, Lrp3, Limk1, Ube3b,
Smc3, Klk1b22, Ube4b, Tph2, Zfp998, Ces2h, Calml3, Spata6l, Cilk1, Fancd2os, Fau, Gm9996, Jmjd8, Casp8, Bud23, Pnma2, Tbx20, Rnf168, Mob4, Klrb1a, Dmtn, Sptlc2, Sirt7, Slc31a2, Cd79a,
Zdhhc2, Ear6, Arid1a, Rps6kc1, Cxcl2, Gm8206, Gtf2h2, Shoc1, Necab3, Prmt7, Sde2, Baiap2, Tbx2, Rab34, Raet1e, Ssc4d, Sgce, Bag2, Phtf1, Gm3468, Tmco2, Dennd4b, Nop14, Men1, Raf1,
Lats2, Per2, Ltb, Osbpl3, Celf4, Krtap6-5, Prss30, Slc23a4, Tdrd7, Coro1c, Prox1, Apbb1ip, Lrrc78, Sfxn5, Tnp1, Asphd2, Gm15217, Usp50, Snx29, Chrna7, Plod1, Obsl1, Spats1, Il6, Epha3,
Hectd4, Ppa2, Chrm3, Prf1, Trp53bp2, Hectd3, Samd4, Gata3un, Polr3gl, Ntn4, Angel1, Dst, Clca2, Bcas1, Nhsl2, Npc2, Lce3e, Tab2, Acot5, Becn2, Gper1, Plekhb2, Kel, Recql5, Rnf2,
Ints13, Brd1, Ttyh1, Tnfrsf13b, Fgfr3, Cald1, Nav2, Rfx6, Gsta3, Ctsf, Crybb2, Septin10, Igf2bp2, Cenps, Trmt2a, Nr6a1, Lrrc4c, Spata4, Fam221a, Gm10775, Bbs9, Adsl, Cavin3, Nxph2, Cyp4x1,
Ggact, Cibar1, Pcdh15, Myog, Ctns, Ppp1r12c, Pfdn4, Vsx1, Lhfpl2, Or51b4, F5, Ncoa2, Nlrc5, Ndufaf7, Kptn, Glipr1l2, Agt, 1700013H16Rik, Pcdh8, Slc38a7, Rhot1, Hand2, Slc25a53, Ogt, Trp53tg5,
Lca5, Prdm15, Atad3a, Prrc2b, Nif3l1, Tmem63c, Sema6d, Hal, Grk5, Urm1, Aldh1l2, Limk2, Farp1, Cabp2, Tnfaip8l3, Il3, Ms4a19, Ergic1, Ptges3, Ankrd27, Mfsd2a, Hmcn2, Hdhd3, Obp2a, Hace1,
Psg25, Tom1l2, N4bp2l1, Naxd, Krtap19-1, Pdcl3, Gm17428, Nalf1, Trbv16, Prop1, Map3k3, Itgb4, Lman2l, Ap1ar, Dmrtc1b, Trrap, Klhdc4, Lrat, Spmip7, Taf4, Cptp, Pcdh19, Lrrc1, Piezo2, Srpk3,
Trim63, Atg9a, Lipo3, Gm1587, Pigp, Afap1, Cndp2, Cytl1, D6Ertd527e, Gstt3, Abcb9, Iqsec1, Cpeb3, Chd1l, Prr33, Klhl30, Gm4847, Atf7ip2, Upp2, Igfn1, Chst3, Tex46, Hcls1, Arhgef12, Pam,
Trim17, Milr1, Rtel1, Fam163a, Rnf169, Gnpda1, Dazap1, Rskr, Cd209b, Kifc3, Tpst1, Guca2b, Lsamp, Selp, Gm1043, Mtrnr2l7, Ank3, Impdh1, Pphln1, Ngef, Smim1, Dll1, Spag17, Ltbp2, Pwwp3b,
Zscan10, Helq, Doc2g, Gckr, Zfp408, Rpl8, Nphp1, Xkr5, Sec11c, Wscd2, Golgb1, Josd2, Glt6d2, Pcdhga7, Pnp, Ces2f, Aurkb, Igf2r, Inhbb, Slmap, Prss57, Actr5, Plekhg4, Plekha6, Slc6a20b,
Ift22, Mical1, Cacng8, Dpm1, Actg2, Dydc1, Ptch1, Igf2, Creb5, Naa35, Chd8, Flii, 1700001O22Rik, Senp1, Epb41l5, Bdkrb2, Sumo3, Dcp1b, P2rx3, Iqch, Nt5el, 2900026A02Rik, Nat3, Akr1c14, Dlat,
Uggt2, Stx6, Myh8, Gm28305, Slc25a22, Coq5, Snx18, Dcaf11, Tsks, Spatc1, Cul1, Ddx56, Adgra2, Phyhipl, Ppbp, Git1, Palb2, Snap47, Apobr, Usf1, Chn2, Sh3bp5l, Amfr, Cntnap3, Ezh2,
Gtf2e2, Cyp2b19, Oosp2, Cyp4a31, Manba, Vwf, Zfp957, Cpt1b, Tusc3, Atn1, Nrg1, Cramp1, Tnfrsf11a, Olig2, Gprin3, Mpo, Txnrd2, Slc17a8, Gm49486, Cenpf, Zfp60, Skor1, Mamstr, Zp3, Psmb4,
Ctbp2, Tut4, Cyp26b1, Or5au1, Niban3, Gulo, Synpr, Col5a2, Srd5a3, Krabd3, Muc19, Nrsn1, Sh2d6, Gm8281, Sema6c, Nup160, Myf5, Cxcl17, Ube2i, Ankrd29, Parva, Zpld2, Entrep3, Kpna6, Csf1,
Tmt1a2, Rabl2, Dcdc2b, Gabrb3, Pgf, Cers6, Apc2, Gstt4, Syngap1, Crygf, Pde8b, Plp2, Ctf2, Urad, Bdnf, Gcnt7, Spg21, Aacs, Hspg2, Bola3, Serpinb9g, Flywch2, Fbxo40, Uba5, Pkp2,
Gml, Dsg3, Nelfe, Lrrd1, Acox2, Gjb1, Iars1, Abcg2, Sec61bl, Mapk8ip3, Oprk1, Fam117b, Mep1a, Nrxn1, Gsn, Rbms3, Carmil3, Ppil4, C1galt1, Shank2, Trbj1-4, Frmd4b, Xndc1, Galr2, Dctd,
Sox11, Dyrk4, Amhr2, Gabra4, Upk1b, Tsc1, Dock9, Gucy1a1, Tor1aip1, Elavl2, Cntn5, Dppa3, Eddm3b, Sspn, Agrp, Lck, Sp7, Cubn, Ptpn6, Prrx2, Cd163, Cyp1a2, Rpl10, Dlgap5, Tex54,
Sprr4, Capzb, Galp, Nagk, Tekt3, Baz1a, Bora, Resf1, Cep295nl, Trav13n-4, Miip, Acox1, Tbx5, Map3k10, Mink1, Tln2, Pou2af3, Ctsg, Traf5, Stab1, Zcchc8, Hoxb1, Isl2, Soat2, Tnfrsf1a,
Gpr156, Arhgap42, Guca2a, Mtpn, Arhgef1, Thap4, Erich4, Golt1a, Slc39a14, Ctla2a, Zfp385b, Fgd5, Gpr141b, Abca17, Cpz, Mtnd1, Eif4enif1, Zfp740, Mamdc4, Spns1, Hibadh, Dapl1, Synpo2, Gm8032, Lrrk2,
Cchcr1, Dpy19l1, Cdan1, Cpe, Gnb4, Cldnd1, Numa1, Eps15l1, Bmf, Timm8a1, Itgb3bp, Glipr2, Fbh1, Gm21976, Ppm1m, Cntn1, Dip2b, Polr1d, Tpd52, Tmem205, Msh5, Afap1l2, Tex36, Zfp532, Apba2,
Pla2g6, Slc1a2, Krt15, Ighv1-12, Ninl, Or52n4, Sh3tc2, Arhgef37, Klhdc9, Trpc4, Zfp148, Otud5, Pwp1, Gm28047, Evc, Plcb3, Arel1, Fuca1, Poldip2, Tbc1d24, Cyp4f40, Nktr, Pnpla7, Egfem1, Prr5l,
Ccnb3, Gramd1c, Odad2, Gdf1, Gkn3, Ccdc7b, Krtap12-22, Prkaa2, Abcg5, Cnot12, Hk2, Fev, Ahctf1, Igsf11, Ly6g5c, Medag, Cyb5rl, Cndp1, Edc4, Prlh, C2, Ppp4r1, Fgr, Fbxo11, Hba-x,
Mybl2, Otogl, Cd160, Mlip, Aldh8a1, Slc4a4, Afg3l1, Entpd8, Cacng7, 9330161L09Rik, Wdr95, Dmc1, Draxin, Pax5, Abhd12, Gata3, Serpinb6a, Nrxn2, Hoxd13, Dstyk, Gm10719, Nr2e3, Dram2, Fcgbp, Disp2,
Rabggtb, Syt13, Nrap, Mfap4, Eif2b3, Atp6v0a4, Hacd4, Efna3, Acot10, Abo, Carm1, Best1, Ubap2, Ndufb11b, Eva1a, Fat1, Tenm1, Mtnd4l, Taf1c, Pla2g12a, Pik3r1, Cacna1e, Apoa5, Slc22a5, Trpc5,
Celf5, Srrm3, Zfp248, Map6, Fus, Chrna1, Tyw3, Mtus2, Anapc15, Sectm1b, Adam26b, Drd2, Adam22, Atrn, Slc46a2, Clvs2, Snrpb, Tbc1d9, Psen2, Litaf, Slc45a4, Hbb-bs, Defb30, Srrm4, Mroh5,
Enpp6, Noxred1, 9130230L23Rik, Septin12, Mier2, Cimap2, Adam18, Akr1b1, Ffar3, Clec3a, Sgms1, Tslp, Scgb1b24, H2ac11, Tfeb, Vmn2r69, Dvl1, Pax9, Cnr1, Or55b10, Lhfpl7, Slc9a9, Cdkn2a, Samd13, Paqr9,
Tnnt3, Sack1b, Phlpp1, Hadha, 1700020L13Rik, Adgra3, Rab17, Nkain2, Eif2a, Mrln, Tcea1, F3, Zfp658, Dusp16, Gdf6, Prkar1b, Efcc1, Cdh13, Acyp1, Trgv3, Gm2237, Cdk6, Cyp2r1, Hbp1, Scn10a,
Zbtb17, Galnt7, Lag3, Agtpbp1, Hps3, Nicn1, Lcp2, Dclk1, Pomp, Mfng, Akap9, Spock3, Cd300ld, Tnfrsf19, Necap2, Dnm3, Shc2, RP23-233O1.1, Brix1, Cdhr5, Me1, Glt28d2, Vrtn, Rbm28, Muc15,
Bnc1, Prr23a1, Tln1, Ankrd10, Xpc, Zfp2, Glul, Tex12, Zbbx, Trpc2, Gfm2, Nomo1, Cdkn1a, Wwox, Zfyve9, Zfp618, Runx3, Csf2rb, Ca7, Cers2, Glis1, Trbj1-7, Cebpe, Dcaf1, Cdh8,
Usp48, Mylk4, Stimate, Ppargc1a, Slc4a3, Sipa1l3, Gm28038, Ociad2, Bmp6, Zfp820, Arhgap36, Prkdc, Atp9a, Mapt, Kctd19, Stom, Stab2, Aqp4, Cdh10, Il17b, Lrrtm3, Nsun4, Gpr39, Fam185a, Pafah2,
Csmd2, Snx7, Rarres2, Zfp750, Synj1, Fstl1, Pigx, Mei1, Pitpnm3, Rhno1, Pik3r4, Tek, Specc1, Dlc1, Arih2, Rhobtb1, Slc7a14, Zfp879, Lig3, Trim2, Gm37240, Rapsn, Lrrc47, Amer3, Srrt,
Septin9, Il12a, Tpbg, Ccna1, Egfl7, Trgv2, Cyb5r3, Faah, Psmb8, Slc23a2, Nipal2, Vezf1, Perp, Mrgprb3, Rln1, Ch25h, Gm6401, Igkj1, Fam131a, Aldoart2, Arl4a, Sp6, Gm21958, Cldn16, Vcp,
Dhx33, Scg3, Efcab10, Acadm, Pla2g12b, Fto, Cacna2d4, Edrf1, Lhb, Rapgef2, Lrrc8e, Slc25a38, Guca1b, Slc68a2, Stkld1, Cd34, Nedd4, Sertad4, Garin1b, Col11a1, Cnbp, Ank2, Prr15l, Oprl1, Slc6a13,
Serpine2, Or10ak16, Dnase2b, Cbs, Rnf145, Cnksr1, Rnf7l, Cd83, Zkscan2, Slc12a6, Tet3, Hjurp, Nemp2, Kdm1b, Gimap7, Igfl3, Asic3, D930020B18Rik, Nox4, Traj28, Cnn1, Plekhb1, Mcu, Slc26a3, Ctu2,
Lamb3, Btbd8, Fkbp1a, Speg, Mmp7, Capn2, Tdp1, Spaca4, Gm43738, Ube2a, Scgb1b27, Ift88, Napg, Plin3, Ubl5, Acsm1, Scmh1, Pcbp3, Igf1, Adhfe1, Dsg2, Tmem132d, Ca15, Qrich1, Ramp3,
Steap2, Or5ak20, Prima1, Kif1a, Afg2a, Phrf1, Nrk, Brinp3, Trp53inp2, Zfp318, Naa80, Anxa8, Crot, Uba7, Acbd6, F7, Cimip5, Cx3cl1, Ogfod1, Scoc, Dsc2, Muc3a, Ahcyl2, Plcxd2, Tmcc1,
Ntn3, Pecam1, Ctbp1, Chrd, Slc6a2, Fanci, Pik3r6, Sntg1, Alx3, Kras, Tmem179b, Ifi27l2a, Pla2g5, Gm10406, Dusp13, Stac3, Depdc1b, Ly6g6g, Cckbr, Lamb2, Obox5, Alg3, Bpnt1, Fam111a, Sit1,
Rtl4, Gcn1, Vpreb3, Gm20671, Adam3, Pamr1, Nsmaf, P2rx5, Fsip2l, Alk, Lamc1, Fbrsl1, Cyp2a5, Abr, Baz2b, Gm3248, Pitpna, Msrb2, Vtcn1, Spdye4b, Trmt6, Adora1, Serpinb1c, Scin, Rab2b,
Osbpl6, Zfp777, Snrpb2, Cma1, Zfp977, Col6a6, Inava, Chtop, Traj30, Fxr1, Zfp936, Gm21738, Cd200r1l, Stmn4, Pdhb, Wfikkn2, Rasa4, Krt40, Bpifb2, 1700113H08Rik, Syt2, Fcamr, Rab7b, 6330409D20Rik, Zfp423,
Marveld2, Nefm, Aldh3a2, Ms4a3, Usp13, Chmp2a, Ccn4, Pfkfb2, Glyr1, Zfp791, Or1ab2, Acad10, Fubp1, Wnt7a, Tacr1, Utp18, Synj2bp, Brd7, Ace, Dkk3, Rbms2, Evc2, Cby2, Gne, Asb2,
Acad9, Gm15517, Tmem200c, Slc26a9, Ccdc6, Slc19a1, Timm44, Mrpl48, Pabpc2, Rnf144b, Cfap53, Cd4, Acsl1, Camk2b, Uck2, Magi3, Zeb2, Tub, Usp21, Gmcl1, Adh6a, Arv1, Jhy, Dnah17, Sema7a,
Wipf1, Spdye4a, Atp1b2, Pole, Adgrf1, Trpm2, Slfn4, Ssrp1, H6pd, Pank1, Pttg1ip2, Bicd1, Srprb, Cd101, Clip2, Pa2g4, Atg4b, Dab1, Calm3, Cercam, Rps23rg1, Lgals4, Mtdh, Tspyl5, Sirt3,
Zfp960, Rasl10b, Mmd2, Smarca5, Rem1, Gcsam, Nmd3, Npm2, R3hdm2, Krt75, Lrriq4, Gpcpd1, Fgd1, Myzap, Rdh5, Serpina16, Bend6, Brca2, Popdc1, Cdh16, Chkb, Clcn2, Cd300ld3, Hsf2bp, Nuak2,
Plekhm3, Agbl4, Gm14190, Yipf1, H2-Eb2, Pyy, Soat1, Sys1, Plaat3, Arvcf, Muc4, Mcm10, Cfap251, Ecrg4, Trap1, Ccl4, Mtpap, Ddx47, Rmp64, Rtbdn, Greb1l, Tmed2, Scn11a, Gm12888, Tro,
Or2h1b, Stx1b, Cmah, Anxa2r2, Dnah10, Ears2, Rtp2, Penk, Terf2ip, Ip6k3, Ankib1, Cisd1, Ctdnep1, Desi2, Sgtb, Atp1b3, Mrpl38, Or9s14, Optc, Phactr2, Ano3, Pah, Pcsk1, Hoxc9, Prkcz,
Alg11, Fgfr1, Rxra, Lgr6, Ssbp1, Fcgrt, Trim16, Plekhd1, Tmem192, Cdh23, Dbr1, Tmem229a, Ptprr, Zar1, Myh4, Strip1, Shroom1, Csmd1, Smarcc1, Slc38a3, Vwa3a, Nek1, Tbrg4, Arhgap29, Kcnmb4,
Tspan17, Rxrg, Nfe2l1, Polq, Zfp984, Or56b34, Slc22a12, Rspo1, Tbc1d4, Carmil1, Pkdcc, Pcdh9, Steap3, Efcab5, Shcbp1l, Abl2, Fchsd1, Robo2, Myt1, Kcnip2, Trpm7, Plekhm2, Wrap73, Nova1, Thop1,
Retsat, Srek1ip1, Npr2, Lrrc75b, Serpine1, Uchl4, Arhgef19, Ccer1, Ms4a4d, Prokr1, Capstert, Scgb1a1, Hmgn2, Pak1, Tmem139, Cox19, Slc25a40, Foxl1, Tmc2, Gnmt, R3hcc1l, Kitl, Lamc3, Fam81a, Pik3r5,
Vipr1, Gm10912, Mcf2l, Macrod2, Gsx1, Smyd1, Ampd1, Tbc1d8, Rnf141, Fgf18, Mrap, Ppp6r2, Aspa, Kctd18, Miga2, Afm, Ccl26, Slamf1, Zzef1, C1qtnf3, Wif1, Cacfd1, Agtr1b, Cngb1, Parp3,
Fgd6, Pgap1, Adamts18, Slco2b1, Unc5d, Lrrc45, Padi1, Klk1b4, Ubxn6, Angpt2, Cygb, Rhobtb3, Nfyc, Ten1, Ncapg, Ak8, Clec2l, Sfswap, Ube2fb, Gria4, Immp1l, Slc4a8, Arl10, Mcmbp, Atp5po,
Meis3, Fam181a, Fam107a, Ccdc110, Irak2, Trf, Rrad, Copa, Nudc, Nrip2, Cdhr2, Krt87, Itih4, Gpatch1, Efcab8, Rxfp2, Map2k2, Notch1, Wsb2, Suz12, Hoxd10, Ccdc88b, Pygl, Nudt6, Xntrpc,
Tpd52l1, Abcc1, Ear2, Sh3glb1, Bpi, Trim29, 2310009B15Rik, Atp2b4, Prrt1b, Tuba1a, Cacna1c, Espn, 9030624G23Rik, Fndc11, Plaat1, Fgf12, Tal2, Srsf12, Ak5, Iqcm, Cachd1, Ly9, Msh4, Slc9a7, Dux,
Pde3b, Ahrr, Ankrd13b, Gtf3c2, Ccdc24, Glp1r, Ppm1h, Ctxn1, Tdp2, Cmbl, Mtch1, Cbfa2t2, Epx, Zcchc9, Igf2bp1, Cap1, Bbs5, Rbm19, P4ha2, Alpk3, Tmem89, Mettl24, Gm43720, Smug1, Edil3,
Celf6, Wdr26, Usp33, Ttn, Slc24a5, Gpr37l1, Gprc5c, Gpr37, Rai1, Rasl11b, Rgs6, Mettl13, Ttc3, Kcne1, Nobox, Tmem176b, Prss51, Ccdc106, Ldb2, Syne4, Rogdi, Cdh5, Pla2g10, Serpinb6b, Pfkl,
Nfs1, Tbc1d20, Ubqln3, Trim30a, Kcnj9, Sertm1, Lrrc10, Ngf, Dhcr7, Shisal2a, Cops7b, Tmem39a, Lrrn1, Pcid2, Ptprh, Ppp2r1a, Slf1, Pitx3, Ugt1a9, Slc13a4, Gtf2h4, Tmprss13, Atxn2, Tbc1d10b, Clec4a2,
Dlk1, Smc1b, Atf7ip, Trim31, Ark2n, Camk2n1, Mapkbp1, Slk, Jph3, Acsm2, Setd2, Tnni3, Spag9, Pdzd2, Aldoa, Gipr, Bmp2, Cacna1a, Slc17a9, Sprr2a3, Traj6, Syt9, Nphs1, Prim1, Ms4a6d,
Retreg1, Casq2, Ifnl3, Cst8, Ttll4, Thbs4, Rab40c, Rab3il1, Ugt1a10, Hpgds, Eddm13, Pld3, Wdr86, Or51ah3, Mtnr1a, Bclaf1, Aspscr1, Spint2, Gtf3c5, Rbpms, Aldh7a1, Cacng5, Ighv5-6, Sra1, Trim46,
Abi3bp, Atf6b, Dapk2, C8g, Arpp21, Micu1, Lrit1, Bmi1, Ddrgk1, Rnf8, Kcnab2, Cryzl1, Kcnn1, Batf2, Miga1, Cntnap5b, Cblc, Rfx8, Neil3, Col10a1, Kcns1, Becn1, Cd82, Tpst2, Ash1l,
Kcnip1, Gls2, Sesn1, Grik2, Sir2l1, Islr, Pfkp, Myo18b, Ighmbp2, Rpl28, Cic, Fgd3, Sema4d, Fer1l5, Wnt3a, Adgrf2, Mtfp1, 4930544G11Rik, Camsap1, Sspo, Mmp11, Ets1, C8b, Gpbp1, Snrnp40,
Arsg, Bnc2, Cflar, Ncald, Zc3hc1, Cmc1, Zfp583, Pou2af1, Jarid2, Ugt1a2, Abca4, Fastk, Psph, Aif1, Acot11, Itgb1, Npas2, Parp10, Foxn4, Srpk1, Dlec1, Acat2, Ylpm1, Ighv1-78, Bbs2,
Kdm4d, Frem2, Bmal1, Slc25a21, Thsd7b, Clec4a3, Gpd2, Crabp1, Ccdc91, Myo3b, Chst5, Cdk11b, Tdh, Maged1, Nr2f2, Cops8, Zfp646, Ndufv3, Agap3, Mab21l4, Toe1, Aldh1l1, B3gat1, Acot4, Treh,
Gm14401, Dennd1c, Wfdc1, 1810024B03Rik, E130114P18Rik, Dgkz, Cdon, Syncrip, Clec16a, Trpc4ap, Ranbp17, Sox8, Eif3b, Ciz1, Xkr4, Myo5b, Rims1, Tenm3, Lrif1, Amot, Akr1b7, Mpc2, Ankrd52, Ror2, Rnase13,
Foxn3, Sptb, Med6, Dmrt3, AU015836, Slc9a1, Phf24, Chmp4c, Sec13, Snrpa1, Smg5, Grip1, Cyp2b23, Tmem43, Rrp9, Taar4, Mast4, Ssbp2, Ca8, Tm2d1, Engase, Stap1, Naip2, Arfgef1, Ttl,
Slc6a19, Cyp4f15, Kcnq1, Ggt5, Rpl26, Eml2, Bpifb1, Mbtd1, Wdr47, Gm10135, Rtn4ip1, Stac2, Asb17, Anapc2, Khdrbs3, Pkd1l1, Epha8, Grb10, Opn5, Ipo4, Shisa4, Mal2, Traip, Hirip3, Atp2c1,
Gm20503, Ccl8, Pgm2, Vars2, Cripto, Nfat5, Preb, Fgf15, Utf1, Iqcj, Taar6, Rasgef1b, Cdca2, Phc2, Mrpl30, Gm7995, Drd3, Pagr1a, Serpine3, Trpm1, Slitrk3, Zfyve19, P3r3urf, Spart, Samd11,
Xrcc6, H2-Q4, Ppard, Hars2, Ppara, Atp1b4, Fer1l4, Trpv1, Avl9, Tmem161b, Gml2, Upp1, Pip5k1c, Fabp9, Plxna3, Arfgap2, Agrn, Hoxc8, Gm16181, Tmod4, Tas2r134, Eif4a3l1, Dnm2, Spata13, Pold1,
Krt32, Cryba4, Rab20, Mta2, Creb3, Fggy, Nudt18, Mro, Ntrk1, Fam186a, Tgm6, Polm, Apoc2, Ngrn, Myocd, Ankrd6, Ndor1, Prkag3, Cnst, Glt8d2, Kmt5c, Epha10, Safb2, Snrpn, Clic3,
Ar, Gtpbp3, Nsun3, Bivm, Hagh, Gm20379, Txk, Cacna1f, Acbd7, Atp5f1b, Grid2ip, Ntpcr, Sri, Rab3c, Zfp512b, Sdf4, Rgs16, Morn5, Abcb1b, Nek8, Robo3, Kcnab1, Tdrd9, Ndst4, Mtx1,
Klc1, Nfkbia, Ifna2, Mgmt, Efemp1, Il34, Psd3, Stc1, Mterf3, Elovl6, Ehmt1, Nynrin, Col2a1, Nav1, Lrwd1, Tinagl1, Hsd17b14, Smim14, Mtch2, Syndig1, Snx25, Tacstd2, Itih1, Sult2a7, Ttll5,
Kif26b, Kcnj8, Dtnb, Camk1, Colec12, Acsl3, Agtr1a, Igsf1, Man1b1, Slc15a1, Rbbp4, Cntnap5a, Chchd5, Bbs1, Rec114, Exosc9, Nt5c3b, Eef1a1, Edar, Lrriq3, Crtap, Pdzk1, Wbp1, Trim62, Insrr,
Cep128, Tyrobp, Steap1, Gys2, Vav2, Zfp637, Slc7a7, Atp6v1e2, Spink2, Aak1, Trappc4, Tomm5, Susd2, Rab3gap1, Ccdc68, Ifngr2, Sdad1, Alas1, Kctd14, Alyref, Nlrp12, Pax8, Uhrf2, Ttll8, Tmpo,
Smim22, Gpi1, Pgap6, Serpina9, Cyp2d40, Atp6v0d2, Mgat5b, Sval1, Cyp2d9, Galnt2, Tmtc1, Mfn2, Vps13d, Banp, Ddah1, Pbld1, Tmem19, Dpy19l4, Asb18, Secisbp2, Hoxd4, Kif12, Itpkc, Tnnt1, Rd3,
Tmem74, Ccdc3, Tubgcp6, Zfp280d, Mapk8ip1, Qrfpr, Mstn, 4930519G04Rik, Dlgap1, Dtx2, Naa25, Birc2, Aldh1a3, Rbm12b1, Rnpep, Grem2, Pld5, Kcns3, Cadm3, Hmgcll1, Nanp, Nrsn2, Slc35a4, Tubb2b, Map7d1,
Aim2, Atp1a4, Wfdc12, Ntm, Ulk4, Figla, Gm28053, Zfp493, Zbtb4, Ca3, Prkra, Nt5e, Mrc2, Krit1, Slc15a5, Vps28, Slc22a17, Trgv6, Gm15557, Ephb3, Fads2b, Spon2, Ankrd39, Kynu, Zfp260,
Sec31a, Zfp37, Acta2, Tnr, Usp35, P3h2, Osbpl1a, Mphosph10, Zfp599, Mad1l1, Rpia, G2e3, Net1, Gabrr3, Rpusd4, Gjd2, Tlk1, Trav21-dv12, Gnao1, Pld1, Csta3, Lrrn2, Clstn3, Epb41l3, Farsa,
Tshr, Mrps18a, Otoa, Lipc, Trim23, Ints9, Hrh3, Uri1, Sass6, Psmd9, Zc3h12c, Ttc6, Arhgef26, Cmtm2a, Irak1, Afp, Dnhd1, Accsl, Adgrf3, Gins2, Arhgef38, Podxl2, Mrap2, Castor2, Wnt5a,
Pik3ip1, Spata17, Pex1, Col27a1, Gfap, Itpk1, Top2a, Vgll2, Rad54l2, Alg1, Gdpd4, Zfp871, Prdm6, Vstm5, Fam110b, Rbl2, Pomt1, Rab44, Ppp3r2, A930009A15Rik, Slc6a21, Tnfrsf23, Iqcb1, Cyp11a1, Zfyve27

Transcription factor: Mecp2 (methyl CpG binding protein 2)
